Set: sporadic
Species: Homo sapiens
Database: Harmonizome dataset HPO Gene-Disease Associations
Description: Cases of the disease in question occur without a previous family history, i.e., as isolated cases without being transmitted from a parent and without other siblings being affected. (Human Phenotype Ontology, HP_0003745)
Link: http://compbio.charite.de/hpoweb/showterm?id=HP:0003745
Set type: phenotype
Association: gene-phenotype associations by mapping disease genes to disease phenotypes
Measurement: association by data aggregation

Genes (61):
- ADA2 (adenosine deaminase 2)
- AKT1 (AKT serine/threonine kinase 1)
- ALDH18A1 (aldehyde dehydrogenase 18 family member A1)
- ALX3 (ALX homeobox 3)
- CDKL5 (cyclin dependent kinase like 5)
- CHD7 (chromodomain helicase DNA binding protein 7)
- CREBBP (CREB binding lysine acetyltransferase)
- EHMT1 (euchromatic histone lysine methyltransferase 1)
- FGFR3 (fibroblast growth factor receptor 3)
- FLCN (folliculin)
- FLNB (filamin B)
- GATA1 (GATA binding protein 1)
- GLI2 (GLI family zinc finger 2)
- GNAQ (G protein subunit alpha q)
- GNAS (GNAS complex locus)
- GNAS-AS1 (GNAS antisense RNA 1)
- H19 (H19 imprinted maternally expressed transcript)
- HNF1A (HNF1 homeobox A)
- HOXD13 (homeobox D13)
- HRAS (HRas proto-oncogene, GTPase)
- JAK2 (Janus kinase 2)
- KANSL1 (KAT8 regulatory NSL complex subunit 1)
- KIT (KIT proto-oncogene, receptor tyrosine kinase)
- KRAS (KRas proto-oncogene, GTPase)
- MAPT (microtubule associated protein tau)
- MECP2 (methyl-CpG binding protein 2)
- NDN (necdin, MAGE family member)
- NFIX (nuclear factor I X)
- NIPBL (NIPBL cohesin loading factor)
- NLGN4X (neuroligin 4 X-linked)
- NME1 (NME/NM23 nucleoside diphosphate kinase 1)
- NRAS (NRAS proto-oncogene, GTPase)
- NSD1 (nuclear receptor binding SET domain protein 1)
- OGG1 (8-oxoguanine DNA glycosylase)
- PAFAH1B1 (platelet activating factor acetylhydrolase 1b regulatory subunit 1)
- PCSK1 (proprotein convertase subtilisin/kexin type 1)
- PDGFRA (platelet derived growth factor receptor alpha)
- PIK3CA (phosphatidylinositol-4,5-bisphosphate 3-kinase catalytic subunit alpha)
- PSEN1 (presenilin 1)
- PTDSS1 (phosphatidylserine synthase 1)
- RAI1 (retinoic acid induced 1)
- RB1 (RB transcriptional corepressor 1)
- RNF139 (ring finger protein 139)
- RPS14 (ribosomal protein S14)
- SDHB (succinate dehydrogenase complex iron sulfur subunit B)
- SDHC (succinate dehydrogenase complex subunit C)
- SEMA3E (semaphorin 3E)
- SHANK3 (SH3 and multiple ankyrin repeat domains 3)
- SIX3 (SIX homeobox 3)
- SKI (SKI proto-oncogene)
- SLC49A4 (solute carrier family 49 member 4)
- SNRPN (small nuclear ribonucleoprotein polypeptide N)
- STK11 (serine/threonine kinase 11)
- STX16 (syntaxin 16)
- TINF2 (TERF1 interacting nuclear factor 2)
- TSC1 (TSC complex subunit 1)
- TSHR (thyroid stimulating hormone receptor)
- TUBB4A (tubulin beta 4A class IVa)
- UBE3A (ubiquitin protein ligase E3A)
- VHL (von Hippel-Lindau tumor suppressor)
- ZBTB20 (zinc finger and BTB domain containing 20)
